Organism: Homo sapiens
Source: miEAA, miRWalk GO mature

microRNAs (20):
hsa-miR-192-5p hsa-miR-424-5p hsa-miR-124-3p hsa-miR-92a-3p hsa-miR-16-5p hsa-miR-215-5p hsa-miR-148a-3p hsa-miR-331-3p hsa-miR-221-3p hsa-miR-193b-3p hsa-let-7e-5p hsa-miR-26b-5p hsa-miR-155-5p hsa-miR-125b-5p hsa-miR-24-3p hsa-miR-106b-5p hsa-miR-373-3p hsa-miR-25-3p hsa-miR-204-5p hsa-let-7b-5p

microRNA set: GO0051256 spindle midzone assembly involved in mitosis
